Phenotype: muscle cell of abdominal 6 ventral acute muscle 1
Species: Drosophila melanogaster
Database: FlyBase phenotype annotations (phenotypic class, or the anatomical structure affected)
Description: Any muscle cell (FBbt:00005074) that is part of some abdominal 6 ventral acute muscle 1 (FBbt:00058676).
Identifier: FBbt:00000869
Synonyms: A6 VA1 cell
Parent terms: is a muscle cell of A1-7 ventral acute muscle 1; is a abdominal 6 ventral acute muscle cell; part of abdominal 6 ventral acute muscle 1

Genes whose perturbation gives this phenotype (1):
- Dr (Drop): Dr<Δ68> PMID:9486795
